GO term: neuromast hair cell development
Species: Xenopus tropicalis
Database: Gene Ontology annotations
Description: The process whose specific outcome is the progression of a neuromast hair cell over time, from its formation to the mature structure. A neuromast hair cell is a hair cell that acts as a sensory receptor of the neuromast; it is morphologically polarized as a result of the relative position of the single kinocilium and the clusters of stereocilia on its apical surface. Cell development does not include the steps involved in committing a cell to a specific fate.
Identifier: GO:0035675
Parent terms: is a neuron development; part of neuromast hair cell differentiation
Child terms with annotated genes: posterior lateral line neuromast hair cell development (1)
Aspect: biological process
Evidence codes: IEA electronic annotation

Genes annotated directly (1):
- trrap (transformation/transcription domain-associated protein): acts upstream of or within, IEA

Further genes annotated to more specific terms (1):
- tmem132e (transmembrane protein 132E)
